Organism: Caenorhabditis elegans
Source: WormBase phenotype annotations

Genes whose perturbation gives this phenotype (77):
- arx-7 (Actin-related protein 2/3 complex subunit 5): (RNAi) WBPaper00041549
- C53B4.9 (ncRNA): (RNAi) WBPaper00041549
- C53D6.12 (ncRNA): (RNAi) WBPaper00041549
- cccp-1 (CARD domain-containing protein): (RNAi) WBPaper00041549
- cog-1 (Homeobox domain-containing protein): (allele) WBPaper00005610
- crh-2 (CREB homolog crh-2): (RNAi) WBPaper00041549
- daf-12 (Nuclear hormone receptor HR3;Nuclear hormone receptor family member daf-12): (RNAi) WBPaper00041549
- DH11.5 (C2 domain-containing protein): (RNAi) WBPaper00041549
- egl-5 (Homeobox protein egl-5): (RNAi) WBPaper00041549
- exc-6 (Excretory canal abnormal protein 6): (RNAi) WBPaper00041549
- F07C6.5 (ncRNA): (RNAi) WBPaper00041549
- F38E11.10 (ncRNA): (RNAi) WBPaper00041549
- F38E11.11 (ncRNA): (RNAi) WBPaper00041549
- F58A6.9 (MSP domain-containing protein): (RNAi) WBPaper00041549
- gei-13 (Gex-3-interacting protein 13): (RNAi) WBPaper00041549
- glb-32 (Globin domain-containing protein): (RNAi) WBPaper00041549
- him-1 (Structural maintenance of chromosomes protein 1): (RNAi) WBPaper00041549
- hlh-19 (BHLH domain-containing protein): (RNAi) WBPaper00041549
- hlh-2 (Helix-loop-helix protein hlh-2): (RNAi) WBPaper00033102; (RNAi) WBPaper00041549
- hlh-8 (Twist-related protein): (RNAi) WBPaper00041549
- hsp-12.3 (SHSP domain-containing protein): (RNAi) WBPaper00041549
- lim-9 (LIM domain protein;LIM zinc-binding domain-containing protein;Protein espinas): (RNAi) WBPaper00041549
- lin-29 (C2H2-type domain-containing protein;Zinc finger transcription factor lin-29): (RNAi) WBPaper00041549
- lnkn-1 (Protein linkin): (RNAi) WBPaper00046064
- maea-1 (E3 ubiquitin-protein transferase MAEA): (RNAi) WBPaper00041549
- mix-1 (Mitotic chromosome and X-chromosome-associated protein mix-1): (RNAi) WBPaper00041549
- msp-113 (Major sperm protein 19/31/40/45/50/51/53/59/61/65/81/113/142): (RNAi) WBPaper00041549
- msp-19 (Major sperm protein 19/31/40/45/50/51/53/59/61/65/81/113/142): (RNAi) WBPaper00041549
- msp-3 (Major sperm protein 3): (RNAi) WBPaper00041549
- msp-33 (Major sperm protein 33): (RNAi) WBPaper00041549
- msp-40 (Major sperm protein 19/31/40/45/50/51/53/59/61/65/81/113/142): (RNAi) WBPaper00041549
- msp-45 (Major sperm protein 19/31/40/45/50/51/53/59/61/65/81/113/142): (RNAi) WBPaper00041549
- msp-49 (Major sperm protein 49): (RNAi) WBPaper00041549
- msp-51 (Major sperm protein 19/31/40/45/50/51/53/59/61/65/81/113/142): (RNAi) WBPaper00041549
- msp-53 (Major sperm protein 19/31/40/45/50/51/53/59/61/65/81/113/142): (RNAi) WBPaper00041549
- msp-55 (Major sperm protein 55/57): (RNAi) WBPaper00041549
- msp-57 (Major sperm protein 55/57): (RNAi) WBPaper00041549
- msp-59 (Major sperm protein 19/31/40/45/50/51/53/59/61/65/81/113/142): (RNAi) WBPaper00041549
- nhr-67 (Nuclear hormone receptor family member nhr-67): (RNAi) WBPaper00035457; (RNAi) WBPaper00041549; (RNAi) WBPaper00040855
- nhr-97 (Nuclear hormone receptor family member nhr-97): (RNAi) WBPaper00041549
- nob-1 (Homeobox protein nob-1): (RNAi) WBPaper00041549
- pha-1 (F-box domain-containing protein;FTH domain-containing protein): (RNAi) WBPaper00041549
- pop-1 (Protein pop-1): (RNAi) WBPaper00005116
- pud-4 (Up-regulated in Daf-2 domain-containing protein): (RNAi) WBPaper00041549
- ruvb-1 (RuvB-like 1): (RNAi) WBPaper00046064
- ruvb-2 (RuvB-like 2): (RNAi) WBPaper00046064
- scc-2 (Nipped-B-like protein scc-2): (RNAi) WBPaper00041549
- smc-3 (Structural maintenance of chromosomes protein 3): (RNAi) WBPaper00041549
- smc-4 (Structural maintenance of chromosomes protein 4): (RNAi) WBPaper00041549
- sphk-1 (Sphingosine kinase 1): (RNAi) WBPaper00041549
- srb-13 (Serpentine receptor class beta-13): (RNAi) WBPaper00041549
- srsx-18 (G-protein coupled receptors family 1 profile domain-containing protein): (RNAi) WBPaper00041549
- syd-9 (Zinc finger protein syd-9): (RNAi) WBPaper00041549
- T20F7.1 (C2H2-type domain-containing protein): (RNAi) WBPaper00041549
- T22C8.10 (ncRNA): (RNAi) WBPaper00041549
- tba-2 (Tubulin alpha-2 chain): (RNAi) WBPaper00046064
- tbb-2 (Tubulin beta-2 chain): (RNAi) WBPaper00046064
- ten-1 (EGF-like domain-containing protein;Teneurin-1;Tox-GHH domain-containing protein): (RNAi) WBPaper00041549
- toca-1 (Transducer of Cdc42-dependent actin assembly protein 1 homolog): (RNAi) WBPaper00041549
- tpra-1 (Transmembrane protein adipocyte-associated 1 homolog): (RNAi) WBPaper00041549
- ttbk-2.1 (non-specific serine/threonine protein kinase): (RNAi) WBPaper00041549
- ttbk-2.2 (non-specific serine/threonine protein kinase): (RNAi) WBPaper00041549
- twk-13 (Potassium channel domain-containing protein): (RNAi) WBPaper00041549
- twk-18 (TWiK family of potassium channels protein 18): (RNAi) WBPaper00041549
- unc-94 (Tropomodulin): (RNAi) WBPaper00041549
- vab-9 (Transmembrane protein 47): (RNAi) WBPaper00041549
- W10C8.17 (ncRNA): (RNAi) WBPaper00005116
- wrb-1 (Guided entry of tail-anchored proteins factor 1): (RNAi) WBPaper00041549
- Y59E9AR.1 (Major sperm protein): (RNAi) WBPaper00041549
- Y59E9AR.7 (Major sperm protein): (RNAi) WBPaper00041549
- zfh-2 (Zinc Finger and Homeobox;Zinc finger homeobox protein 4;Zinc finger protein): (RNAi) WBPaper00041549
- zfp-1 (Zinc finger protein zfp-1): (RNAi) WBPaper00041549
- ZK637.4 (uncharacterized protein): (RNAi) WBPaper00046064
- ZK897.2 (ncRNA): (RNAi) WBPaper00041549
- ZK897.3 (ncRNA): (RNAi) WBPaper00041549
- ZK897.4 (ncRNA): (RNAi) WBPaper00041549
- zyg-8 (Serine/threonine-protein kinase zyg-8): (RNAi) WBPaper00041549

Phenotype: linker cell migration variant
Variations in the stereotypical migration pattern of the linker cell in a developing male compared to control.
Identifier: WBPhenotype:0001511
Parent terms: is a cell migration variant
